Organism: Homo sapiens
Source: miEAA, GO Annotations indirect mature

microRNAs (80):
- hsa-let-7b-5p
- hsa-miR-10a-5p
- hsa-miR-10b-5p
- hsa-miR-1185-5p
- hsa-miR-124-3p
- hsa-miR-1245b-3p
- hsa-miR-1255a
- hsa-miR-1255b-5p
- hsa-miR-1277-5p
- hsa-miR-1321
- hsa-miR-1587
- hsa-miR-1827
- hsa-miR-190a-3p
- hsa-miR-190a-5p
- hsa-miR-190b-5p
- hsa-miR-216b-3p
- hsa-miR-223-5p
- hsa-miR-2392
- hsa-miR-26b-5p
- hsa-miR-297
- hsa-miR-335-5p
- hsa-miR-34b-3p
- hsa-miR-3605-5p
- hsa-miR-3612
- hsa-miR-3620-5p
- hsa-miR-3679-5p
- hsa-miR-3924
- hsa-miR-3929
- hsa-miR-4270
- hsa-miR-4441
- hsa-miR-4478
- hsa-miR-4649-3p
- hsa-miR-4674
- hsa-miR-4699-5p
- hsa-miR-4722-5p
- hsa-miR-4739
- hsa-miR-4755-5p
- hsa-miR-4756-5p
- hsa-miR-4768-3p
- hsa-miR-4777-5p
- hsa-miR-485-5p
- hsa-miR-5006-3p
- hsa-miR-5011-5p
- hsa-miR-511-3p
- hsa-miR-518d-5p
- hsa-miR-518e-5p
- hsa-miR-518f-5p
- hsa-miR-519a-5p
- hsa-miR-519b-5p
- hsa-miR-519c-5p
- hsa-miR-520c-5p
- hsa-miR-521
- hsa-miR-522-5p
- hsa-miR-523-5p
- hsa-miR-526a-5p
- hsa-miR-5582-5p
- hsa-miR-567
- hsa-miR-5683
- hsa-miR-5690
- hsa-miR-6083
- hsa-miR-623
- hsa-miR-650
- hsa-miR-664b-5p
- hsa-miR-665
- hsa-miR-6746-5p
- hsa-miR-6753-5p
- hsa-miR-6754-5p
- hsa-miR-676-5p
- hsa-miR-6771-5p
- hsa-miR-6808-5p
- hsa-miR-6832-3p
- hsa-miR-6867-5p
- hsa-miR-6884-5p
- hsa-miR-6893-5p
- hsa-miR-7113-5p
- hsa-miR-7160-5p
- hsa-miR-7705
- hsa-miR-8064
- hsa-miR-92a-3p
- hsa-miR-940

microRNA set: oxygen transport (GO:0015671)
